Set: Mycophenolic acid
Species: Homo sapiens
Database: Harmonizome dataset DrugBank Drug Targets
Link: http://www.drugbank.ca/drugs/DB01024
Set type: drug
Association: protein-drug associations by manual literature curation
Measurement: association by literature curation

Genes (7):
UGT2B7, UGT1A9, IMPDH1, UGT1A6, IMPDH2, UGT1A1, UGT1A7
